microRNA set: GO0031235 intrinsic to internal side of plasma membrane
Species: Mus musculus
Database: miEAA, miRWalk GO mature

microRNAs (15):
mmu-miR-149-5p, mmu-miR-1a-3p, mmu-miR-7b-5p, mmu-miR-301b-3p, mmu-miR-541-5p, mmu-miR-17-5p, mmu-miR-137-3p, mmu-miR-15a-5p, mmu-miR-9-5p, mmu-miR-103-3p, mmu-miR-34b-5p, mmu-miR-758-3p, mmu-miR-128-3p, mmu-miR-24-3p, mmu-miR-223-3p
